# BIOCARTA_FOSB_PATHWAY

Organism: Homo sapiens
Source: MSigDB C2, Enrichment Map gene sets

Genes (5):
CDK5, FOSB, GRIA2, JUND, PPP1R1B
